lamotrigine CTD 00002111
Homo sapiens, Enrichr library DSigDB

Set type: genes related to a drug: targets, kinase assay hits, perturbation signatures and literature links
Resource: http://tanlab.ucdenver.edu/DSigDB/DSigDBv1.0/

Genes (23):
- ABCB1 (ATP binding cassette subfamily B member 1)
- AQP4 (aquaporin 4)
- CYP17A1 (cytochrome P450 family 17 subfamily A member 1)
- CYP19A1 (cytochrome P450 family 19 subfamily A member 1)
- CYP1A2 (cytochrome P450 family 1 subfamily A member 2)
- CYP2A6 (cytochrome P450 family 2 subfamily A member 6)
- CYP2B6 (cytochrome P450 family 2 subfamily B member 6)
- CYP2C19 (cytochrome P450 family 2 subfamily C member 19)
- CYP2C9 (cytochrome P450 family 2 subfamily C member 9)
- CYP2D6 (cytochrome P450 family 2 subfamily D member 6 (gene/pseudogene))
- CYP2E1 (cytochrome P450 family 2 subfamily E member 1)
- CYP3A4 (cytochrome P450 family 3 subfamily A member 4)
- DBH (dopamine beta-hydroxylase)
- DRD2 (dopamine receptor D2)
- HLA-B (major histocompatibility complex, class I, B)
- HRH1 (histamine receptor H1)
- HSD3B2 (hydroxy-delta-5-steroid dehydrogenase, 3 beta- and steroid delta-isomerase 2)
- KCNH2 (potassium voltage-gated channel subfamily H member 2)
- MC2R (melanocortin 2 receptor)
- NR3C1 (nuclear receptor subfamily 3 group C member 1)
- SCN2A (sodium voltage-gated channel alpha subunit 2)
- UGT1A3 (UDP glucuronosyltransferase family 1 member A3)
- UGT1A4 (UDP glucuronosyltransferase family 1 member A4)
